Gene list: SNU308 BILIARY TRACT
Species: Homo sapiens
Database: Enrichr library Cancer Cell Line Encyclopedia
Set type: genes highly expressed in a cancer cell line relative to other lines
Resource: https://portals.broadinstitute.org/ccle/home

Genes (111):
- LOC401068
- EGFL6 (EGF like domain multiple 6)
- TKTL1 (transketolase like 1)
- NEFM (neurofilament medium chain)
- MPPE1 (metallophosphoesterase 1)
- LVRN (laeverin)
- KRT31 (keratin 31)
- CABYR (calcium binding tyrosine phosphorylation regulated)
- FAM131B (family with sequence similarity 131 member B)
- TRPM6 (transient receptor potential cation channel subfamily M member 6)
- GRHL3 (grainyhead like transcription factor 3)
- MAEL (maelstrom spermatogenic transposon silencer)
- ESPN (espin)
- PLAC1 (placenta associated 1)
- PPP4R4 (protein phosphatase 4 regulatory subunit 4)
- OSGIN1 (oxidative stress induced growth inhibitor 1)
- LHFPL4 (LHFPL tetraspan subfamily member 4)
- MAGEB1 (MAGE family member B1)
- METTL4 (methyltransferase 4, N6-adenosine)
- NKX2-8 (NK2 homeobox 8)
- NUBP1 (NUBP iron-sulfur cluster assembly factor 1, cytosolic)
- GCLM (glutamate-cysteine ligase modifier subunit)
- KCNH8 (potassium voltage-gated channel subfamily H member 8)
- NMRAL2P (NmrA like redox sensor 2, pseudogene)
- MAJIN (membrane anchored junction protein)
- KRT13 (keratin 13)
- HES2 (hes family bHLH transcription factor 2)
- SLC30A7 (solute carrier family 30 member 7)
- DHRS9 (dehydrogenase/reductase 9)
- DHDH (dihydrodiol dehydrogenase)
- TXNDC11 (thioredoxin domain containing 11)
- WWTR1-AS1 (WWTR1 antisense RNA 1)
- KCP (kielin cysteine rich BMP regulator)
- LOC100506272
- PRPF40B (pre-mRNA processing factor 40B)
- PRM2 (protamine 2)
- DR1 (down-regulator of transcription 1)
- DBT (dihydrolipoamide branched chain transacylase E2)
- LOC100128176
- TRMT13 (tRNA methyltransferase 13)
- ZC3H7A (zinc finger CCCH-type containing 7A)
- AGAP11 (ArfGAP with GTPase domain, ankyrin repeat and PH domain 11)
- ADH7 (alcohol dehydrogenase 7 (class IV), mu or sigma polypeptide)
- TENM1 (teneurin transmembrane protein 1)
- C4orf36 (chromosome 4 open reading frame 36)
- LHX6 (LIM homeobox 6)
- SLC35A3 (solute carrier family 35 member A3)
- VILL (villin like)
- LINC00615 (long independently transcribed non-coding RNA 615)
- MMP28 (matrix metallopeptidase 28)
- LOC100652888
- ZNF778 (zinc finger protein 778)
- PANX3 (pannexin 3)
- ZNF644 (zinc finger protein 644)
- MAB21L3 (mab-21 like 3)
- GSPT1 (G1 to S phase transition 1)
- CBX3P2 (CBX3 pseudogene 2)
- BCAR4 (breast cancer anti-estrogen resistance 4)
- LOC100292680
- C1QB (complement C1q B chain)
- GABRG2 (gamma-aminobutyric acid type A receptor subunit gamma2)
- LOC100506119
- ASB2 (ankyrin repeat and SOCS box containing 2)
- KRT6A (keratin 6A)
- HS3ST6 (heparan sulfate-glucosamine 3-sulfotransferase 6)
- KRT4 (keratin 4)
- SNN (stannin)
- CCL22 (C-C motif chemokine ligand 22)
- ENTPD3 (ectonucleoside triphosphate diphosphohydrolase 3)
- RBM19 (RNA binding motif protein 19)
- MIR4500HG (MIR4500 host gene)
- IL36G (interleukin 36 gamma)
- SCGB1A1 (secretoglobin family 1A member 1)
- SLC2A9 (solute carrier family 2 member 9)
- SERPINB13 (serpin family B member 13)
- MAGEB2 (MAGE family member B2)
- SLITRK1 (SLIT and NTRK like family member 1)
- LYLDT1 (lysosomal-lipid droplet tether 1)
- NXF5 (nuclear RNA export factor 5)
- IL1RN (interleukin 1 receptor antagonist)
- ALS2CL (ALS2 C-terminal like)
- DLGAP1-AS2 (DLGAP1 antisense RNA 2)
- LOC100507516
- CDC7 (cell division cycle 7)
- SLC71A1 (solute carrier family 71 member 1)
- RHCG (Rh family C glycoprotein)
- HAS3 (hyaluronan synthase 3)
- USH1G (USH1 protein network component sans)
- ALDH3A1 (aldehyde dehydrogenase 3 family member A1)
- SPOCK3 (SPARC (osteonectin), cwcv and kazal like domains proteoglycan 3)
- DKFZP434A062 (uncharacterized LOC26102)
- DNTTIP2 (deoxynucleotidyltransferase terminal interacting protein 2)
- KRTAP4-4 (keratin associated protein 4-4)
- GPR153 (G protein-coupled receptor 153)
- FAM133A (family with sequence similarity 133 member A)
- NAPG (NSF attachment protein gamma)
- FAT2 (FAT atypical cadherin 2)
- RTCA (RNA 3'-terminal phosphate cyclase)
- SRGAP3 (SLIT-ROBO Rho GTPase activating protein 3)
- CNTN1 (contactin 1)
- LOC100630918
- ABO (ABO, alpha 1-3-N-acetylgalactosaminyltransferase and alpha 1-3-galactosyltransferase)
- SPMAP2 (sperm microtubule associated protein 2)
- LOC400655
- LPP-AS2 (LPP antisense RNA 2)
- CEACAM5 (CEA cell adhesion molecule 5)
- GBP6 (guanylate binding protein family member 6)
- VSNL1 (visinin like 1)
- IFNE (interferon epsilon)
- TP63 (tumor protein p63)
- AADAC (arylacetamide deacetylase)
